Organism: Caenorhabditis elegans
Source: WormEnrichr library GO Biological Process AutoRIF
Set type: genes linked to the term through PubMed papers that mention both

Genes (14):
- ccf-1 (CCR4-NOT transcription complex subunit 7)
- F15E6.3 (Glycine-rich cell wall structural protein)
- fem-3 (Sex-determination protein fem-3)
- gld-1 (Female germline-specific tumor suppressor gld-1)
- gld-2 (Poly(A) RNA polymerase gld-2;polynucleotide adenylyltransferase)
- gld-3 (Defective in germ line development protein 3)
- gpr-1 (G-protein regulator 1)
- let-60 (Ras protein let-60)
- lin-5 (Spindle apparatus protein lin-5)
- mpk-1 (Mitogen-activated protein kinase mpk-1)
- nmy-2 (Myosin-11)
- pph-6 (Serine/threonine-protein phosphatase 6 catalytic subunit)
- rog-1 (IRS-type PTB domain-containing protein)
- saps-1 (Serine/threonine-protein phosphatase 6 regulatory subunit)

Gene list: positive regulation of meiosis I (GO:0060903)
